S-adenosyl-L-methionine transmembrane transporter activity
Drosophila melanogaster, Gene Ontology annotations

Enables the transfer of S-adenosylmethionine from one side of a membrane to the other. S-adenosylmethionine is S-(5'-adenosyl)-L-methionine, an important intermediate in one-carbon metabolism.

Identifier: GO:0000095
Synonyms: S-adenosyl methionine permease activity; S-adenosyl methionine transporter activity; S-adenosylmethionine permease activity; S-adenosylmethionine transmembrane transporter activity; SAM transmembrane transporter activity
Parent terms: is a sulfur compound transmembrane transporter activity
Aspect: molecular function
Evidence codes: IBA biological aspect of ancestor; ISS sequence or structural similarity

Genes annotated directly (1):
- CG4743 (uncharacterized protein): enables, ISS; IBA
